fatty acid elongase activity
Canis lupus familiaris, Gene Ontology annotations

Catalysis of the reaction: a very-long-chain acyl-CoA + H+ + malonyl-CoA = a very-long-chain 3-oxoacyl-CoA + CO2 + CoA. This reaction is the first (condensation) step of the four-step fatty acid elongation cycle in the endoplasmic reticulum that extends fatty acids of C-16 or longer with an additional 2-C unit.

Identifier: GO:0009922
Synonyms: elongation of very long chain fatty acids activity; ELOVL; very-long-chain 3-ketoacyl-CoA synthase; very-long-chain 3-oxoacyl-CoA synthase; very-long-chain beta-ketoacyl-CoA synthase
Parent terms: is a acyltransferase activity, transferring groups other than amino-acyl groups
Aspect: molecular function
Evidence codes: IBA biological aspect of ancestor; IEA electronic annotation

Genes annotated directly (1):
- ELOVL6 (ELOVL fatty acid elongase 6): enables, IEA

Genes annotated directly: enables, IEA; IBA (6):
- ELOVL7 (ELOVL fatty acid elongase 7)
- ELOVL5 (ELOVL fatty acid elongase 5)
- ELOVL2 (ELOVL fatty acid elongase 2)
- ELOVL3 (ELOVL fatty acid elongase 3)
- ELOVL4 (ELOVL fatty acid elongase 4)
- ELOVL1 (ELOVL fatty acid elongase 1)
